# Respiratory system_CT1_alveolar macrophage

Organism: Homo sapiens
Source: Harmonizome dataset HuBMAP ASCT+B Annotations
Set type: cell type
Association: gene-cell type associations from curated genetic association studies
Measurement: association by various assays and literature curation

Genes (11):
- CD163 (CD163 molecule)
- CD53 (CD53 molecule)
- CD68 (CD68 molecule)
- CORO1A (coronin 1A)
- CYP27A1 (cytochrome P450 family 27 subfamily A member 1)
- FABP4 (fatty acid binding protein 4)
- MARCO (macrophage receptor with collagenous structure)
- MRC1 (mannose receptor C-type 1)
- PPARG (peroxisome proliferator activated receptor gamma)
- PTPRC (protein tyrosine phosphatase receptor type C)
- SIGLEC1 (sialic acid binding Ig like lectin 1)

Link: http://purl.obolibrary.org/obo/CL_0000583
